Long-term Hematopoietic Stem Cell Bone Marrow Mouse
Mus musculus, Enrichr library CellMarker 2024

Set type: marker genes of a cell type
Resource: http://bio-bigdata.hrbmu.edu.cn/CellMarker/

Genes (9):
Esam, Tgm2, Mmrn1, Trpc6, Procr, F11r, Tinagl1, Tie1, Scarf1
